# metanephric proximal convoluted tubule segment 2 development

Organism: Sus scrofa
Source: Gene Ontology annotations
Aspect: biological process
Evidence codes: IEA electronic annotation

The process whose specific outcome is the progression of the S2 portion of the metanephric proximal convoluted tubule over time, from its formation to the mature structure. The S2 portion of the metanephric proximal tubule is involved in reabsorption of water and sodium chloride.

Genes annotated directly (1):
- AQP1 (aquaporin 1): involved in, IEA

Identifier: GO:0072232
Synonyms: metanephric S2 development
Parent terms: is a proximal convoluted tubule segment 2 development; part of metanephric proximal convoluted tubule development
